Organism: Homo sapiens
Source: ChEA3 tissue library, other lower GI
Content: genes co-expressed with the factor in samples of this tissue

Co-expressed genes (300):
SH3GLB2, KCNC3, TSC2, TMEM101, RNASET2, PABPC1L, SLC25A29, NPDC1, ASRGL1, WHRN, MSX1, RGL3, ELAPOR1, NEIL1, JMJD7-PLA2G4B, ANKZF1, CITED4, CIRBP, RGL2, GOLGA2, ZNF692, EML2, ARRDC1, CYB561, GPT2,
HID1, PAX2, EVL, MGLL, ANKRD35, CLBA1, FBXL8, ENTREP1, ZNF76, CAPS, TLE1, TUBB4B, PIAS3, SOX17, ZMIZ2, CRACR2B, IQCN, LARGE2, LCN12, SAFB2, INO80E, CSNK1D, NOL3, NOXA1, TMEM63A,
HS6ST1, RHPN1, YJU2B, APBB3, PLA2G6, CNDP2, MUC1, ALPL, CCDC57, SRRT, CTC1, RP11-599B13.9, BICDL2, AFMID, TRPM4, SPOUT1, PILRB, PLXNA3, TBCD, SCAMP4, ELAC2, RAPGEF3, GNAS, BRD2, DGLUCY,
FBXW4, DUOXA1, PLPP2, ARHGAP8, CELSR1, RHEX, STXBP2, ARFGAP1, RP5-994D16.11, ARHGEF19, PTPN18, DLX5, FOXJ1, APOL2, PPM1G, WDR77, HDAC10, NDUFC2, DLX6, SERINC2, SCNN1A, WFDC2, PLXNB1, RASSF7, PABPN1,
NDRG2, TPD52L1, MFSD2A, NALF2, ADAMTS13, WFS1, HOXB8, TTLL3, GGA1, NHERF2, ADAMTS8, WDR13, IRF3, HOXB7, CYTH2, TTC21A, ASPSCR1, ADAM15, ACP6, CRIP2, GMPPA, GMPR, ARFIP2, PGAP6, AP2A2,
ATP6V1C2, KCNG1, IFT140, PKN3, EPOR, PLA2G4F, RBM10, PIGQ, TM7SF2, SERPINA5, SUFU, DUS1L, BRF1, GYS1, SGSM2, CDK10, DUOX1, ESRP2, CLK3, HOXB6, TRAP1, EPS8L1, PTMA, ATG4B, OCIAD2,
KAT2A, ARHGEF15, HERPUD1, MRI1, TUBGCP6, EIF2B5, CCHCR1, ARSA, INPPL1, SEC14L1, GOLGA2P7, XAB2, CHTF18, BCAP31, SOX7, KRT8P28, SLC25A38, DENND6B, SYNE4, NPIPB5, LLGL2, SGSM3, PTOV1, CREB3L1, THEM4,
SIRT7, CD81, WDR90, CARS2, FHAD1, EMC10, ECI2, SMARCC2, TMED3, ID1, NPIPB3, EMC3-AS1, TMC4, PHYHD1, PCP2, STX18, INPP5K, MATCAP1, EYA2, CXXC1, WDR45B, MZF1, CLK2, LRWD1, WASH6P,
SLC25A35, STK25, SLC46A2, RHOT2, SOX13, MAN1B1, EXD3, XRCC3, IGHMBP2, BUD23, UCP2, C1orf159, GUSB, PPP1R13B, MROH1, GMPPB, RNF183, HOXB3, CNKSR1, GRAP, SLC12A9, PPA1, TMSB4X, FOXA2, CES4A,
DNAI2, FASTK, AUP1, CFAP157, FAM174B, CUEDC1, ANKRD13D, AP1M2, ACOX3, SPDEF, OFD1, ZNF513, GNB5, LRRC41, CCNO, LPAR2, IFT27, GRIPAP1, IL20RA, AP3D1, MTCO3P22, WWC1, GATA2, CFAP126, CD151,
SULT2B1, SMIM22, MTCO2P22, RABEP2, BCAT2, GORASP1, EIF3C, H2AC19, SSH3, RP11-344N17.15, PITPNM3, ECHS1, ABCD4, PRRG2, KRT19, HMG20B, INTS11, SAXO4, SYVN1, PORCN, DMKN, KRTCAP3, SUGP2, SCRIB, RP11-231C14.4,
PUS1, DYNC2I2, CORO1B, NARF, UCKL1, ALDH3B2, CKB, GIPC1, TPPP3, NAGK, MT-CO2, RECQL5, SH2B1, SMARCA4, ZSWIM4, ZMYND8, AIFM1, ABCG1, CSAD, ID3, PPP6R2, NXF1, AL928654.7, PPP2R1A, RALY

Transcription factor: HSF4 (heat shock transcription factor 4)
